Organism: Gallus gallus
Source: Gene Ontology annotations
Aspect: cellular component
Evidence codes: IBA biological aspect of ancestor; IEA electronic annotation

Genes annotated directly (2):
- ITGB1: part of, IEA
- ITGA9: part of, IBA; IEA

GO term: integrin alpha9-beta1 complex
An integrin complex that comprises one alpha9 subunit and one beta1 subunit.
Identifier: GO:0034679
Synonyms: alpha9-beta1 integrin complex
Parent terms: is a integrin complex
